Organism: Homo sapiens
Source: Probes & Drugs

Targets (11):
- PDGFRB (platelet derived growth factor receptor beta): inhibitor; biochemical pActivity 5.9
- FLT3 (fms related receptor tyrosine kinase 3): inhibitor; biochemical pActivity 7.07
- EGFR (epidermal growth factor receptor): inhibitor; biochemical pActivity 5.93
- NNT (nicotinamide nucleotide transhydrogenase): inhibitor; biochemical pActivity 5.81
- TESK2 (testis associated actin remodelling kinase 2): inhibitor; biochemical pActivity 5.92
- LIMK2 (LIM domain kinase 2): inhibitor; biochemical pActivity 6.09
- LCK (LCK proto-oncogene, Src family tyrosine kinase): biochemical pActivity 5.99
- EIF2AK1 (eukaryotic translation initiation factor 2 alpha kinase 1): inhibitor; biochemical pActivity 6.34
- EIF2AK3 (eukaryotic translation initiation factor 2 alpha kinase 3): biochemical pActivity 7.96
- AURKB (aurora kinase B): inhibitor; biochemical pActivity 6.4
- LIMK1 (LIM domain kinase 1): inhibitor; biochemical pActivity 5.72

Compound: SB-731254-M
